Organism: Drosophila melanogaster
Source: FlyBase phenotype annotations (phenotypic class, or the anatomical structure affected)

Genes whose perturbation gives this phenotype (2):
- Abd-B (Abdominal B): Abd-B<Uab-1> (ectopic, somatic clone) PMID:16319117
- ft (fat): ft<422> (somatic clone) PMID:16996265

Further genes annotated to more specific terms (210):
sta, cos, sona, ke, CAP, Chi, tup, Eb1, slo, GluClalpha, Thar, Trf2, fng, Asx, dati, nompA, ana3, Rh6, pb, lush, DCX-EMAP, Pdh, CG8004, sc, msi,
eor, dpp, Or47b, PRL-1, Gprk2, ck, 18w, hh, tfd, Amt, cry, lwr, btv, Snmp1, fj, Pka-C1, Stat92E, dlt, Eip93F, C15, hth, Or67d, art, csw, ato,
hpa, ss, oml, dlg1, l(2)gd1, santa-maria, danr, nub, Cad99C, shot, shi, y, lawc, Rw, Delta, ptc, Cep89, velo, CG42699, milt, eys, trc, Ubx, ash2, Osi23,
dan, Spase12, dfa, opa, Klp64D, dsh, CtBP, Pink1, ci, Ubr3, klu, drl, LanA, Dll, mor, gig, ham, pnr, Klp68D, Dronc, wg, wtl, fry, Dnaaf4, tgo,
Antp, Su(z)2, Drice, stout, Kap3, ninaG, Atg1, Pc, bab2, rst, Or83c, robo3, heca, ex, 8D2, Lim1, Dnai2, nompC, rdhB, Bacc, ovo, al, Scm, alc, Ir76b,
Dipr, Ir64a, cg, dock, sbb, D, Nrg, lab, M(3)80, bab1, thic, drpr, mir-279, pho, Eye, obk, Dscam1, f, exd, Pino, Gug, kug, mxc, Rcd4, RpS10b,
Sumo, trp, acj6, rn, Antp::Scr, Cby, pAbp, Pcl, lace, rno, ebi, sn, dally, Drl-2, tilB, bowl, sxc, CadN, fz, ct, btd, so, en, Bsb, Orco,
Ata, crm, tsh, N, sha, robo2, ey, lin, trx, Ir8a, mam, Scr, pdm3, smo, vvl, pan, ken, Diap1, pinta, tefu, por, frc, put, lz, Poxn,
Wnt5, fru, E2f1, amos, twy, Hsp60C, sws, ac, hyd, TkR99D

Phenotype: adult antennal segment
Any antennal segment of the adult.
Identifier: FBbt:00003012
Synonyms: adult antennal structure
Parent terms: is a antennal segment; is a adult procephalic segment
Child terms with annotated genes: antenna (179); adult deutocerebrum (37)
